head blood vessel
Mus musculus, Alliance of Genome Resources curated wild-type expression

Identifier: EMAPA:36610
Parent terms: is a blood vessel; part of head
Child terms with annotated genes: brain blood vessel (87); retina blood vessel (20)
Aspect: anatomical structure

Genes expressed here (20):
- Nat2 (N-acetyltransferase 2 (arylamine N-acetyltransferase)): (TS20, knock-in reporter) PMID:12815365
- Kit (Kit proto-oncogene receptor tyrosine kinase): (TS15, immunohistochemistry) PMID:27227884; (TS19, immunohistochemistry) PMID:27227884; 1 more
- Jag1 (jagged 1): (TS17, RNA in situ) PMID:10196361
- Bgn (biglycan): (TS19, RNA in situ) PMID:12799472; (TS21, RNA in situ) PMID:12799472
- Ostf1 (osteoclast stimulating factor 1): (TS22, knock-in reporter) PMID:28936620
- Asb4 (ankyrin repeat and SOCS box-containing 4): (TS15, RNA in situ) PMID:17636018
- Epas1 (endothelial PAS domain protein 1): (TS17, RNA in situ) PMID:9113979
- Pecam1 (platelet/endothelial cell adhesion molecule 1): (TS16, immunohistochemistry) PMID:23467409; (TS23, immunohistochemistry) PMID:30098998; 17 more
- Thbs2 (thrombospondin 2): (TS26, immunohistochemistry) PMID:9705966
- Sox18 (SRY (sex determining region Y)-box 18): (TS15, RNA in situ) PMID:10742113
- Clec14a (C-type lectin domain family 14, member a): (TS20, RNA in situ) PMID:31351040
- Procr (protein C receptor, endothelial): (TS17, knock-in reporter) PMID:35587592
- Flt4 (FMS-like tyrosine kinase 4): (TS15, knock-in reporter) PMID:9794766
- Acta2 (actin alpha 2, smooth muscle, aorta): (TS19, immunohistochemistry) PMID:37470182
- Fgd5 (FYVE, RhoGEF and PH domain containing 5): (TS16, RNA in situ) PMID:22328776
- Flt1 (FMS-like tyrosine kinase 1): (TS15, RNA in situ) PMID:10209122
- Cd34 (CD34 antigen): (TS16, immunohistochemistry) PMID:9310481; (TS16, RNA in situ) PMID:9310481
- Kdr (kinase insert domain protein receptor): (TS15, RNA in situ) PMID:10742113
- Pcbp2 (poly(rC) binding protein 2): (TS16, RNA in situ) PMID:12951055
- Notch4 (notch 4): (TS17, RNA in situ) PMID:9189758

Further genes annotated to more specific terms (86):
- Abcb1a (ATP-binding cassette, sub-family B member 1A)
- Adcy4 (adenylate cyclase 4)
- Adgrb1 (adhesion G protein-coupled receptor B1)
- Agrn (agrin)
- Aif1 (allograft inflammatory factor 1)
- Alb (albumin)
- Aopep (aminopeptidase O)
- Aqp4 (aquaporin 4)
- Bsg (basigin)
- Carmn (cardiac mesoderm enhancer-associated non-coding RNA)
- Cav1 (caveolin 1, caveolae protein)
- Ccm2 (cerebral cavernous malformation 2)
- Ccm2l (cerebral cavernous malformation 2-like)
- Ccn2 (cellular communication network factor 2)
- Cd2ap (CD2-associated protein)
- Cdh5 (cadherin 5)
- Col15a1 (collagen, type XV, alpha 1)
- Col4a1 (collagen, type IV, alpha 1)
- Col6a1 (collagen, type VI, alpha 1)
- Col6a2 (collagen, type VI, alpha 2)
- Col6a3 (collagen, type VI, alpha 3)
- Cspg4 (chondroitin sulfate proteoglycan 4)
- Dach1 (dachshund family transcription factor 1)
- Dag1 (dystroglycan 1)
- Dll4 (delta like canonical Notch ligand 4)
- Efnb2 (ephrin B2)
- Flna (filamin, alpha)
- Flnb (filamin, beta)
- Flot1 (flotillin 1)
- Flot2 (flotillin 2)
- Foxc1 (forkhead box C1)
- Foxf1 (forkhead box F1)
- Foxq1 (forkhead box Q1)
- Gja5 (gap junction protein, alpha 5)
- Hlx (H2.0-like homeobox)
- Homer1 (homer scaffolding protein 1)
- Homer2 (homer scaffolding protein 2)
- Homer3 (homer scaffolding protein 3)
- Hspg2 (perlecan (heparan sulfate proteoglycan 2))
- Id1 (inhibitor of DNA binding 1, HLH protein)
- Id3 (inhibitor of DNA binding 3)
- Itgb1 (integrin beta 1 (fibronectin receptor beta))
- Lama5 (laminin, alpha 5)
- Lamc1 (laminin, gamma 1)
- Lamc3 (laminin gamma 3)
- Lsr (lipolysis stimulated lipoprotein receptor)
- Lyn (Lyn proto-oncogene, Src family tyrosine kinase)
- Mfsd2a (MFSD2 lysolipid transporter A, lysophospholipid)
- Mir126a (microRNA 126a)
- Myh11 (myosin, heavy polypeptide 11, smooth muscle)
- Nes (nestin)
- Nhs (NHS actin remodeling regulator)
- Nkd1 (naked cuticle 1)
- Nrp1 (neuropilin 1)
- Nrp2 (neuropilin 2)
- Ocln (occludin)
- Pald1 (phosphatase domain containing, paladin 1)
- Pdcd10 (programmed cell death 10)
- Pdgfrb (platelet derived growth factor receptor, beta polypeptide)
- Piezo1 (piezo-type mechanosensitive ion channel component 1)
- Pkd1 (polycystin 1, transient receptor potential channel interacting)
- Ppard (peroxisome proliferator activator receptor delta)
- Ppp1ca (protein phosphatase 1 catalytic subunit alpha)
- Ppp1cc (protein phosphatase 1 catalytic subunit gamma)
- Prnd (prion like protein doppel)
- Ptprb (protein tyrosine phosphatase receptor type B)
- Ptprm (protein tyrosine phosphatase receptor type M)
- Rai1 (retinoic acid induced 1)
- Reep3 (receptor accessory protein 3)
- S1pr1 (sphingosine-1-phosphate receptor 1)
- Sco1 (SCO1 cytochrome c oxidase assembly protein)
- Slc2a1 (solute carrier family 2 (facilitated glucose transporter), member 1)
- Sparc (secreted acidic cysteine rich glycoprotein)
- Sparcl1 (SPARC-like 1)
- Stmn2 (stathmin-like 2)
- Stra6 (stimulated by retinoic acid gene 6)
- Synj2bp (synaptojanin 2 binding protein)
- Tec (tec protein tyrosine kinase)
- Tek (TEK receptor tyrosine kinase)
- Tie1 (tyrosine kinase with immunoglobulin-like and EGF-like domains 1)
- Tjp1 (tight junction protein 1)
- Tmem204 (transmembrane protein 204)
- Tmsb4x (thymosin, beta 4, X chromosome)
- Tnc (tenascin C)
- Ttyh2 (tweety family member 2)
- Yap1 (yes-associated protein 1)
